# SPI1 (Spi-1 proto-oncogene)

Organism: Homo sapiens
Source: ChEA3 tissue library, hematopoietic
Content: genes co-expressed with the factor in samples of this tissue

Co-expressed genes (300):
EFHD2, GMIP, TCIRG1, ARAP1, ARRB2, ZBTB7B, FMNL1, RNF166, NBEAL2, MYO1F, ARHGEF1, RARA, WAS, GNAI2, VSIR, EHBP1L1, SH3BP1, PLXNB2, CTSZ, ITGB2, ZYX, GRK2, HK3, APOBR, COTL1,
CORO1A, PITPNM1, IMPDH1, VASP, CARD9, CHMP4B, MYO1G, UNC93B1, PPP1R9B, CCDC88B, OGFR, MARK2, PLCB2, CYBA, MAN2B1, INPPL1, CLCN7, SBNO2, RAB5C, NPEPL1, LRCH4, SH3BP2, SIRPA, RIN3, FLNA,
PNPLA6, SUN2, PNPLA2, NFAM1, ELF4, FGR, ANAPC2, PREX1, ARHGAP4, GRK6, STAC3, PSAP, DGKZ, CSK, ARHGAP45, PBX2, GAA, PPP1R12C, JUNB, ARL8A, RP5-966M1.6, GRN, HDAC10, GRINA, CLASRP,
PRKACA, LTB4R2, FBRS, PKN1, GNB2, SLC75A1, RELT, AP5B1, DCAF15, MBD6, KCNAB2, MYH9, HLA-B, STX11, PLEKHO2, NADK, ARHGDIA, TNFRSF1B, RXRA, FCGR2C, TSC22D4, THEMIS2, ATXN7L3, NDOR1, PLPPR2,
TMEM259, HLA-C, PRAM1, CFP, MYO9B, PRKCD, ZMYND15, CIC, PLEKHM2, KIFC2, SLC6A6, RASAL3, LRRC25, ABHD17A, HCK, ZNF316, C10orf105, ATG16L2, TRAPPC14, CSNK1G2, RNASET2, MS4A14, CTSD, MIDN, ARHGAP30,
SLC38A10, CSF1R, FURIN, DNAJC5, KCNQ1, TYK2, RAB35, LIMD2, LILRB2, LASP1, ITGAM, MAP3K11, BCL6, TGOLN2, OS9, ZNF865, TLR2, OSBPL5, NCOR2, MGAT1, DNM2, TMEM170B, RGS19, FLII, SRRM2,
ACADVL, ESRRA, LENG8, TELO2, AKT1, AC093162.5, MCL1, ACAP3, LILRA1, STAT6, ADAM8, SNX18, GAS7, SH2B2, TGFB1, APH1A, STIMATE-MUSTN1, SRGN, TEPSIN, APLP2, TMEM102, MID1IP1, DOCK2, REXO1, SERPINA1,
USF2, EHD1, RASGRP2, ZNF710, RNPEPL1, CEBPB, UNC13D, LMF2, SSH3, OLIG1, STK10, PPP6R1, ZFP36, FOSL2, CSTA, CAMTA2, FRAT1, PARP10, TLR4, DDX39B, EMILIN2, ADGRE5, ABCD1, AIFM3, FUT4,
CORO1B, KLF16, TPP1, SLC15A3, NEURL4, KLF13, RPS6KA4, ARRDC1, ZNF385A, MSN, ATP6AP1, TLN1, PRR12, DENND3, RALY, ARHGEF2, CHPF2, ARHGEF10L, MAP7D1, TTYH3, RAPGEF1, IL10RA, ITGAL, HNRNPL, ISY1-RAB43,
RAB40C, FCN1, NCF2, LAMP1, RGS14, CTD-3214H19.16, VIM, PFN1, RAB44, TBC1D9B, MYO15B, SIPA1, MAPKAPK2, TCF3P1, CFL1, PTPN6, MRTFA, HLA-A, SDF4, RP11-120K18.3, NAPRT, MPEG1, INO80E, TKT, SH3BP5L,
LCP1, ARHGAP27, UBTD1, TYMP, PTK2B, ZC3H3, PPP1R15A, DAGLA, ATXN2L, UBALD1, LYN, DUSP1, PPP1R18, ITM2B, ZNF598, LYZ, PIEZO1, ZNF467, ZMIZ2, SLC49A3, RP3-431A14.4, NCF1C, GSK3A, CROCC2, KMT2D,
IRS2, CICP14, HNRNPUL1, DLG4, GPBAR1, CAPN15, CYBB, RASA3, STX16-NPEPL1, CTSS, ZC3H12A, LAPTM5, MEF2D, WASH5P, TRIB1, NRROS, KNDC1, SF1, FCGR1BP, RAP1GAP2, USP19, HSPA7, DPP7, SELPLG, CITED2
